Organism: Mus musculus
Source: Gene Ontology annotations
Aspect: molecular function
Evidence codes: IDA direct assay; IEA electronic annotation; ISO sequence orthology; ISS sequence or structural similarity

Genes annotated directly (2):
- Pomt2 (protein-O-mannosyltransferase 2): enables, IEA | contributes to, IDA (occurs in endoplasmic reticulum membrane) PMID:18490429
- Pomt1 (protein-O-mannosyltransferase 1): contributes to, IDA (occurs in endoplasmic reticulum membrane) PMID:18490429 | enables, IEA

Genes annotated directly: enables, IEA; ISS; ISO (5):
Tmem260, Tmtc1, Tmtc2, Tmtc3, Tmtc4

GO term: dolichyl-phosphate-mannose-protein mannosyltransferase activity
Catalysis of the reaction: dolichyl phosphate D-mannose + protein = dolichyl phosphate + O-D-mannosylprotein.
Identifier: GO:0004169
Synonyms: dolichyl-phosphate-mannose-protein O-mannosyltransferase activity; protein O-mannosyltransferase activity
Parent terms: is a mannosyltransferase activity; is a catalytic activity, acting on a protein
